iModulon: Maltose iModulon
Species: Vibrio natriegens ATCC 14048
Database: iModulonDB, dataset precise104
Function: Maltose utilization
Category: Carbon source utilization
Method: independent component analysis of an RNA expression compendium
Expression variance explained: 0.65%

Member genes:
- PN96_RS24165: hypothetical protein
- PN96_RS15800: alpha-amylase [Carbohydrate transport and metabolism]
- malQ (PN96_RS15815): 4-alpha-glucanotransferase [Carbohydrate transport and metabolism]
- PN96_RS15820: glycogen/starch/alpha-glucan phosphorylase [Carbohydrate transport and metabolism]
- PN96_RS15880: hypothetical protein [Cell wall/membrane/envelope biogenesis]
- PN96_RS15890: maltoporin [Cell wall/membrane/envelope biogenesis]
- PN96_RS23195: alpha-amylase family protein [Carbohydrate transport and metabolism]
- malG (PN96_RS23635): maltose ABC transporter permease MalG [Inorganic ion transport and metabolism]
- malF (PN96_RS23640): maltose ABC transporter permease MalF [Inorganic ion transport and metabolism]
- malE (PN96_RS23645): maltose/maltodextrin ABC transporter substrate-binding protein MalE [Carbohydrate transport and metabolism]
- malK (PN96_RS15185): maltose/maltodextrin ABC transporter ATP-binding protein MalK [Inorganic ion transport and metabolism]
